# seborrheic keratosis

Organism: Rattus norvegicus
Source: Rat Genome Database disease ontology annotations
Evidence codes: ISO sequence orthology

Benign eccrine poromas that present as multiple oval, brown-to-black plaques, located mostly on the chest and back. The age of onset is usually in the fourth or fifth decade.

Genes annotated directly (3):
- Fgfr3 (fibroblast growth factor receptor 3): ISO from ClinVar PMID:10053006
- Pik3ca (phosphatidylinositol-4,5-bisphosphate 3-kinase, catalytic subunit alpha): ISO from CTD; ISO from OMIM; ISO from ClinVar PMID:15016963
- Anxa1 (annexin A1): ISO PMID:8919037

Identifier: DOID:6498
Synonyms: keratosis seborrheica; seborrheic keratoses
Parent terms: is a keratosis; is a acanthoma; is a skin benign neoplasm
